Cell type: Eosinophil, Intestine
Species: Homo sapiens
Database: CellMarker 2.0
Cell Ontology: CL:0000771
Papers: Deep Analysis of the Peripheral Immune System in IBD Reveals New Insight in Disease Subtyping and Response to Monotherapy or Combination Therapy. Cellular and molecular gastroenterology and hepatology 2021 (PMID 33813036)
Tissue: Intestine
Condition: normal

Marker genes (1):
- SSC-A: experiment (PMID 33813036)
